# autoimmune polyendocrine syndrome type 1

Organism: Homo sapiens
Source: Rat Genome Database disease ontology annotations
Evidence codes: EXP inferred from experiment; IAGP association of genotype and phenotype; IDA direct assay; ISS sequence or structural similarity

An autoimmune polyendocrine syndrome that is inherited in an autosomal recessive fashion, which is characterized by abnormal functioning of the immune system that causes auto-reactivity against endocrine organs.

Genes annotated directly (3):
- AIRE (autoimmune regulator): EXP from CTD; IAGP from ClinVar; IAGP from OMIM; 39 more
- GH1 (growth hormone 1): IDA PMID:22506635
- GHRH (growth hormone releasing hormone): IDA PMID:22506635

Identifier: DOID:0050167
Synonyms: APS1; APS I; APS type 1; autoimmune polyendocrine syndrome type I, with or without reversible metaphyseal dysplasia; autoimmune polyendocrinopathy-candidiasis-ectodermal dystrophy; autoimmune polyendocrinopathy syndrome type 1
Parent terms: is a autoimmune polyendocrine syndrome
